Set: achilles tendon contracture
Species: Homo sapiens
Database: Harmonizome dataset HPO Gene-Disease Associations
Description: A contracture of the Achilles tendon. (Human Phenotype Ontology, HP_0001771)
Link: http://compbio.charite.de/hpoweb/showterm?id=HP:0001771
Set type: phenotype
Association: gene-phenotype associations by mapping disease genes to disease phenotypes
Measurement: association by data aggregation

Genes (12):
- ABHD12 (abhydrolase domain containing 12, lysophospholipase)
- ALS2 (alsin Rho guanine nucleotide exchange factor ALS2)
- BICD2 (BICD cargo adaptor 2)
- COL6A2 (collagen type VI alpha 2 chain)
- EMD (emerin)
- FKRP (fukutin related protein)
- GJB1 (gap junction protein beta 1)
- HRAS (HRas proto-oncogene, GTPase)
- LARGE1 (LARGE xylosyl- and glucuronyltransferase 1)
- LMNA (lamin A/C)
- MYOT (myotilin)
- NSUN2 (NOP2/Sun RNA methyltransferase 2)
